positive regulation of collagen biosynthetic process (GO:0032967)
Mus musculus, miEAA, GO Annotations indirect mature

microRNAs (89):
mmu-miR-155-5p, mmu-miR-199a-5p, mmu-miR-292a-3p, mmu-miR-9-5p, mmu-miR-122-5p, mmu-miR-181a-5p, mmu-miR-20a-5p, mmu-miR-3473a, mmu-miR-1251-5p, mmu-miR-5126, mmu-miR-130b-3p, mmu-miR-3470b, mmu-miR-329-3p, mmu-miR-340-5p, mmu-miR-384-5p, mmu-miR-106b-5p, mmu-miR-741-3p, mmu-miR-425-5p, mmu-miR-342-3p, mmu-miR-5127, mmu-miR-362-3p, mmu-miR-124-3p, mmu-miR-125b-2-3p, mmu-miR-17-5p, mmu-miR-467a-5p,
mmu-miR-3110-5p, mmu-miR-31-5p, mmu-miR-30c-5p, mmu-miR-344f-3p, mmu-miR-466f-3p, mmu-miR-503-5p, mmu-miR-24-3p, mmu-miR-29b-1-5p, mmu-miR-875-3p, mmu-miR-297a-5p, mmu-miR-30e-5p, mmu-miR-1950, mmu-miR-30b-5p, mmu-miR-19b-3p, mmu-miR-1894-3p, mmu-miR-223-3p, mmu-miR-7b-5p, mmu-miR-145a-5p, mmu-miR-33-5p, mmu-let-7b-5p, mmu-miR-1970, mmu-miR-105, mmu-miR-362-5p, mmu-miR-599, mmu-miR-466i-3p,
mmu-miR-132-3p, mmu-miR-1927, mmu-miR-881-3p, mmu-miR-210-3p, mmu-miR-466q, mmu-miR-26a-5p, mmu-miR-410-3p, mmu-miR-181b-5p, mmu-miR-29a-3p, mmu-miR-26a-1-3p, mmu-miR-1264-3p, mmu-miR-714, mmu-miR-136-5p, mmu-miR-377-3p, mmu-miR-98-5p, mmu-miR-124-5p, mmu-miR-1981-5p, mmu-miR-467f, mmu-miR-29b-3p, mmu-miR-29b-2-5p, mmu-miR-150-5p, mmu-miR-149-5p, mmu-miR-30d-5p, mmu-miR-224-5p, mmu-miR-320-3p,
mmu-miR-214-3p, mmu-miR-185-5p, mmu-miR-590-3p, mmu-miR-669f-3p, mmu-miR-541-5p, mmu-miR-1943-5p, mmu-miR-5125, mmu-miR-324-3p, mmu-miR-882, mmu-miR-344d-3p, mmu-miR-1971, mmu-miR-290a-3p, mmu-miR-30a-5p, mmu-miR-344e-3p
